Set: SK-NEP-1
Species: Homo sapiens
Database: Enrichr library DepMap CRISPR GeneDependency CellLines 2023
Set type: genes whose CRISPR knockout reduces the fitness of a cancer cell line
Resource: https://depmap.org/

Genes (364):
AARS2, ACHE, ADAM11, ADSS2, AGAP2, AHCYL1, AIFM1, ALDOC, ANAPC13, ANKRD52, ANP32E, AQP6, AQP7, ARHGAP27, ARMC10, ARPC2, ARPP19, ASCC3, ASNS, ATP1B3, ATP5MC1, ATP5MG, BAP1, BARHL2, BCL2L2,
BIRC6, BLTP2, BRD1, BRD7, C17orf58, C1D, C1orf56, C1QTNF4, CACNB3, CACYBP, CASC3, CBX1, CDC25A, CDIN1, CENPP, CEP97, CFAP57, CHD8, CHKA, CHTOP, CIART, CIMAP3, CIT, CITED2, CITED4,
CLK2, CMIP, CNIH4, CNPY2, COA5, COIL, COX5B, COX6C, COXFA4, CPAMD8, CPD, CS, CTAGE9, CTRB2, CUL2, CYB561D1, CYP2A13, DCAKD, DCP2, DCTN1, DDX19A, DHX30, DICER1, DIS3L, DLX3,
DNAJA1, DNLZ, DPPA2, DROSHA, DUXA, E2F3, EED, EEFSEC, EFNA3, EHMT2, EIF3L, EIF4H, EMC1, EMC4, ENSA, EPC2, EPOP, ERBB2, ETV6, EXOC8, FAM229A, FAR2, FBLIM1, FBXO43, FKBP1A,
FLI1, FOXO3, FPGS, FUBP1, FURIN, GART, GCN1, GJA3, GLI1, GLRX3, GLRX5, GMNN, GNAI3, GNAQ, GNG5, GPATCH1, GPI, GSTM3, H2BC18, H2BC26, H3C11, H3C4, HAPLN2, HEMK2, HIGD2A,
HJV, HMGN1, HNRNPA1L2, HOMER3, HOXA6, HOXD13, HSD17B10, HUS1, IDH3A, IGF1R, IGF2BP1, IL18, INHBE, IRS2, ITM2B, JMJD6, KDM8, KIF14, KLHDC8A, KRT33A, KRTAP17-1, KRTAP4-3, LAMTOR4, LARP1, LCP1,
LENG1, LGALS7B, LIAS, LIN54, LLPH, LRRC37A3, LTBP3, MAGEH1, MAL, MANF, MAP2K2, MARCHF5, MARCHF9, MBTD1, MBTPS2, MCMBP, MDH2, MEAF6, MED15, METTL1, METTL15, METTL17, MICOS10, MIOS, MIX23,
MLX, MOG, MRE11, MRPL24, MRPL40, MRPL54, MRPS18B, MRPS25, MRPS6, MT2A, MTF2, MTRFR, MXRA7, MYB, MYBL2, MYO1H, MZT2A, NAMPT, NDE1, NDUFA6, NDUFA8, NDUFAF2, NDUFB4, NDUFB6, NDUFB8,
NDUFV1, NFATC2IP, NFE2L3, NFKBIE, NFRKB, NIPAL2, NIPBL, NISCH, NME2, NPEPPS, NR2C2AP, NSMCE1, NSMCE2, OCLN, OLFML3, OR4K1, OR4N2, OR7G1, OR7G2, OR8A1, OVCA2, PALB2, PARN, PC, PCGF1,
PDCD5, PDCD6IP, PDCL, PDZK1, PEAR1, PEX11B, PF4, PGLS, PHF12, PHF23, PI4KB, PIK3CA, PLEKHM1, PNKP, POT1, POU2AF1, PPA2, PPARGC1B, PRAMEF18, PRCC, PRDM10, PREX1, PSPC1, PSTK, PTMS,
QSOX1, RAB13, RAC3, RANBP1, RASGRP2, RBM10, RCC1L, RCN1, RCN2, RDM1, RFC1, RFX5, RHOA, RICTOR, RIDA, RNASEH2A, RNF168, RNF216, RNF40, S100A11, SCNM1, SDHAF2, SEPHS2, SEPSECS, SETDB1,
SETX, SFN, SHARPIN, SHE, SHLD2, SINHCAF, SLC20A1, SLC25A26, SLC25A38, SLC25A5, SLC35D2, SLC9A3, SLMAP, SLX9, SMIM3, SMIM7, SMYD5, SNX12, SOCS5, SOWAHC, SP1, SPAG5, SRRM2, SSBP3, SSX5,
STAG1, STAMBP, STN1, SUZ12, SV2C, TADA2A, TAF13, TAF5L, TBC1D28, TCERG1, TDP2, TEDC2, TEN1, TFPT, THOC6, TIMM8A, TIMMDC1, TIPRL, TKT, TMEM167A, TOX4, TRIM28, TRIM61, TRIM8, TRIM9,
TRIP4, TRMT10C, TSEN34, TUBG2, TUSC2, TWF1, TXNRD1, TYRO3, UBA6, UBALD2, UBAP2L, UBE2S, UBL4B, UCHL5, UNC45A, UQCC3, UQCRB, VCF2, VOPP1, VTI1B, WAC, WDR48, WDR59, WDR6, WDTC1,
WSB2, XRCC1, XRCC2, YEATS2, YPEL1, YTHDF2, ZEB2, ZFC3H1, ZMYND8, ZNF143, ZNF593, ZNF730, ZNF91, ZRANB2
